Organism: Homo sapiens
Source: ChEA3 tissue library, all tissues
Content: genes co-expressed with the factor in samples of this tissue

Co-expressed genes (300):
IGLL5, IGLV2-14, SLC7A9, MEP1A, SLC6A19, MYO1A, XPNPEP2, CDHR5, ACE, CDHR2, DPEP1, MOGAT2, SLC5A1, ENPEP, ACE2, ALDOB, SLC15A1, SI, GUCA2A, SELENOP, CPO, PRAP1, ITGB7, SLC10A2, GBA3,
TMIGD1, MEP1B, FABP2, AOC1, AMN, SLC13A2, BTNL3, RBP2, CLCA1, CREB3L3, APOBEC1, CLRN3, DEFA6, CHP2, APOA4, SLCO2B1, MTTP, DEFA5, CES2, SLC5A12, ADTRP, ITLN2, BTNL8, SLC39A5, SLC23A1,
GUCA2B, NHERF4, TM4SF20, GUCY2C, FABP6, CUBN, DGAT1, MUC17, PHGR1, NAALADL1, TRBV9, ANPEP, GPRIN3, ADAMDEC1, CCL25, HNF4G, PBXIP1, C17orf78, TXNDC11, KHK, CCL15-CCL14, CTLA4, ENTPD8, F13A1, CYP4F12,
TMEM253, C11orf86, PLB1, ACSL5, BPTF, TRAV27, MAOA, PLA2G2A, PRDM1, ISX, MISP, CDH17, EPS8L3, MS4A10, PRR15L, TMIGD3, SLC3A1, REG3A, NR1H4, CRYBB1, C1QC, C1QB, CSF1R, USH1C, MGAM,
SLC46A3, MUC3A, SLC13A1, TRAJ47, ALPI, KCNJ13, ADGRG7, DHRS11, PBLD, CDX1, SLC5A9, MUC13, POF1B, HHLA2, DPP4, SYNC, FCGBP, MALRD1, GPA33, PLS1, PIM2, GPR34, UNC5CL, FAM3B, ZG16,
SLC51B, RORA, CD209, CLDN15, SDCBP2, PMP22, C1orf115, CCL23, ZNF740, NDFIP2, KRT20, CDX2, TSPAN8, DMBT1, BAIAP2L2, VIL1, CD28, PTPRH, SPATA13, IL2RG, TM6SF2, UGT2A3, ERICH4, REG4, TDP2,
CCL5, MTMR11, SOWAHA, OLFM4, AADACL2, CXCL14, TMEM176A, PPP1R14D, LGALS4, CYP4F2, CCL13, LAG3, LRRC66, TMEM82, SPINK4, DSG1, SEC16B, TXNDC5, KRT77, NR1I2, IL32, GNA11, NLRP6, BPIFC, OAT,
SLC6A4, ZBTB38, SCIN, ABCG2, TRBC2, PCK1, SLA, MALL, TUBAL3, IL22RA1, SEMA4A, B3GALT5, TRAC, CDKN2B, CST7, CNDP2, KCTD12, AKR7A3, IGLV2-28, TMEM45B, CDH6, VDR, SMPDL3A, GLTP, CTSC,
GPR171, ADORA3, RASSF4, SULT1A2, CCL21, MAPK13, LRRC19, TMEM37, C3AR1, DPP10, TRGV7, MRC1, PDCD4, TMEM236, EPHX2, FCGRT, EFCAB14, TRDV3, CYP2J2, CD2, CYP2C18, PLXDC2, EPCAM, MYO7B, SLC28A1,
LAX1, CD3D, CDC42EP5, TMT1A, CD200R1, CLEC10A, ADAP2, HSD11B2, C5orf67, SCNN1B, SLC7A7, RNF19A, ANO9, FMO1, CD3G, CD4, CCL4L2, NBL1, OTC, INAVA, NKG7, SLC40A1, RGL1, NSRP1, CD8A,
IGLC1, STK17B, DAB2, TNFRSF11A, HEPH, OLFML2B, QKI, VSIG4, SLC36A1, TRDJ3, GPRC5D, MGAM2, LRRC28, GDF10, CYBRD1, NHSL1, HPGD, KPLCE, NMRK1, VILL, FAM3C, HKDC1, MYO15B, PYHIN1, LINC02694,
HAVCR2, SLC17A4, CCR1, IL2RA, TNFRSF14, CAPNS2, TRBJ2-1, NR3C2, UGT1A5, GGT6, PEPD, TMEM176B, GDA, MS4A6A, SMIM24, SCP2, UGT2B17, MGAT4A, CDC42SE2, STAB1, TEP1, PPY, PYY, MZB1, APOL6

Transcription factor: MAF (MAF bZIP transcription factor)
